# neuron death

Organism: Mus musculus
Source: miEAA, miRPathDB GO Biological process mature

microRNAs (3):
mmu-miR-222-3p mmu-miR-206-3p mmu-miR-2861
